Organism: Homo sapiens
Source: DSigDB
Evidence: text mining of abstracts

Genes named with it (5):
- AKR1B1 (aldo-keto reductase family 1 member B): PMID 23296804, 21816560, 22226175, 21398391, 21786220, 22146403
- ALDH1B1 (aldehyde dehydrogenase 1 family member B1): PMID 21786220, 23439661, 22005269, 21533996, 22228763, 20955753
- CYGB (cytoglobin): PMID 22508581, 22155162, 23751173, 21559798, 20116195, 21336516
- CYP2C8 (cytochrome P450 family 2 subfamily C member 8): PMID 22807108, 24345333, 24345333, 24345333, 22554311, 22867114
- SLC7A1 (solute carrier family 7 member 1): PMID 22146403, 24281792, 19883652, 22155162, 23352848, 22228763

Compound: 4-Methylpyrazole
